# L-isoleucine transmembrane transporter activity

Organism: Rattus norvegicus
Source: Gene Ontology annotations
Aspect: molecular function
Evidence codes: IEA electronic annotation; ISO sequence orthology

Enables the transfer of L-isoleucine from one side of a membrane to the other. L-isoleucine is (2R*,3R*)-2-amino-3-methylpentanoic acid.

Genes annotated directly (2):
- Slc43a1 (solute carrier family 43 member 1): enables, IEA; ISO
- Slc43a2 (solute carrier family 43 member 2): enables, ISO

Identifier: GO:0015188
Parent terms: is a neutral L-amino acid transmembrane transporter activity; is a L-amino acid transmembrane transporter activity; is a branched-chain amino acid transmembrane transporter activity
